Gene set: Congenital Anomalies Of Kidney And Urinary Tract
Species: Homo sapiens
Database: Enrichr library GeDiPNet 2023
Set type: genes associated with a disease
Resource: http://gedipnet.bicnirrh.res.in/

Genes (16):
ZNG1A TBX6 VPS33B SRGAP1 NRIP1 LIFR CHRNA3 EMC1-AS1 SIX2 BMP4 BMP7 TRAP1 TBC1D1 EMC1 CHD1L PBX1
